# d-2-hydroxyglutaric aciduria 2

Organism: Homo sapiens
Source: GenCC gene-disease validity submissions

Genes (1):
- IDH2 (isocitrate dehydrogenase (NADP(+)) 2): strong (autosomal dominant, Labcorp Genetics (formerly Invitae)) PMID:20847235 PMID:21889589; strong (autosomal dominant, PanelApp Australia) PMID:20847235 PMID:24049096

Identifier: MONDO:0013345
